Organism: Mus musculus
Source: Rat Genome Database disease ontology annotations
Evidence codes: IAGP association of genotype and phenotype; IDA direct assay; IEP expression pattern; IMP mutant phenotype; ISO sequence orthology

Genes annotated directly (82):
- Ace (angiotensin I converting enzyme): ISO from GAD PMID:15118671; ISO from CTD PMID:7593601 | disease progression, ISO PMID:12220450
- Acsm3 (acyl-CoA synthetase medium-chain family member 3): disease progression, ISO PMID:12484505
- Adam10 (a disintegrin and metallopeptidase domain 10): ISO from CTD PMID:32715474
- Add1 (adducin 1): disease progression, ISO PMID:19838659
- Add2 (adducin 2): disease progression, ISO PMID:19838659
- Agt (angiotensinogen): ISO from CTD PMID:9259580
- Agtr1a (angiotensin II receptor, type 1a): ISO PMID:15930094
- Agtr2 (angiotensin II receptor, type 2): ISO PMID:15930094 | disease progression, ISO PMID:19194560
- Aurkb (aurora kinase B): ISO from CTD PMID:25133636
- C1qa (complement component 1, q subcomponent, alpha polypeptide): ISO from CTD PMID:25133636
- C1qb (complement component 1, q subcomponent, beta polypeptide): ISO from CTD PMID:25133636
- C2 (complement C2): ISO from CTD PMID:25133636
- C3 (complement component 3): ISO PMID:11287758
- Card9 (caspase recruitment domain family, member 9): ISO from CTD PMID:25305756
- Ccl2 (C-C motif chemokine ligand 2): ISO PMID:18433541
- Ccl20 (C-C motif chemokine ligand 20): disease progression, ISO PMID:23192593
- Ccr6 (C-C motif chemokine receptor 6): disease progression, ISO PMID:23192593
- Cd14 (CD14 antigen): disease progression, ISO PMID:12566518
- Cd163 (CD163 antigen): ISO from CTD PMID:25133636
- Cd44 (CD44 antigen): ISO from CTD PMID:25133636
- Cfb (complement factor B): ISO PMID:3118258; ISO PMID:8567024 | disease progression, ISO PMID:17385664
- Cfhr1 (complement factor H-related 1): ISO from CTD PMID:21399633
- Cfhr2 (complement factor H-related 2): ISO from CTD PMID:21399633
- Chga (chromogranin A): ISO PMID:20113265
- Coro1c (coronin, actin binding protein 1C): ISO from CTD PMID:25133636
- Cxcr2 (C-X-C motif chemokine receptor 2): ISO PMID:21214373
- Defa21 (defensin, alpha, 21): ISO from CTD PMID:22197929
- Fabp1 (fatty acid binding protein 1, liver): ISO PMID:16118482
- Fas (Fas cell surface death receptor): treatment, ISO PMID:29844269
- Fcgr4 (Fc receptor, IgG, low affinity IV): disease progression, ISO PMID:16221721
- Fn1 (fibronectin 1): ISO PMID:15925904
- Foxm1 (forkhead box M1): ISO from CTD PMID:25133636
- Gpr183 (G protein-coupled receptor 183): ISO from CTD PMID:25133636
- H2-Ab1 (histocompatibility 2, class II antigen A, beta 1): ISO from CTD PMID:25305756 | disease progression, ISO PMID:7638860
- Havcr1 (hepatitis A virus cellular receptor 1): ISO PMID:21467131; ISO PMID:23135864
- Hpse (heparanase): ISO from CTD PMID:25133636
- Igf1r (insulin-like growth factor I receptor): ISO PMID:21047277
- Il18 (interleukin 18): ISO PMID:22518072
- Il1b (interleukin 1 beta): ISO PMID:19280228
- Il1rn (interleukin 1 receptor antagonist): IMP PMID:10566895; ISO PMID:10079261; ISO PMID:10916103; 3 more | susceptibility, ISO PMID:19280228
- Itgb1 (integrin beta 1 (fibronectin receptor beta)): ISO PMID:9355070
- Kif15 (kinesin family member 15): ISO from CTD PMID:25133636
- Lair1 (leukocyte-associated Ig-like receptor 1): ISO from CTD PMID:25133636
- Laptm5 (lysosomal-associated protein transmembrane 5): ISO from CTD PMID:25133636
- Lcn2 (lipocalin 2): ISO PMID:21467131
- Lhfpl2 (lipoma HMGIC fusion partner-like 2): ISO from CTD PMID:25133636
- Man2b1 (mannosidase 2, alpha B1): ISO from CTD PMID:25133636
- Mertk (MER proto-oncogene tyrosine kinase): ISO from CTD PMID:25133636
- Mir20a (microRNA 20a): disease progression, ISO PMID:29459010
- Mmp14 (matrix metallopeptidase 14 (membrane-inserted)): ISO PMID:9848780
- Ms4a6c (membrane-spanning 4-domains, subfamily A, member 6C): ISO from CTD PMID:25133636
- Mtr (5-methyltetrahydrofolate-homocysteine methyltransferase): ISO PMID:21737517
- Muc20 (mucin 20): disease progression, ISO PMID:16508246
- Myh9 (myosin, heavy polypeptide 9, non-muscle): ISO from ClinVar
- Ngf (nerve growth factor): ISO PMID:21178826
- Notch2 (notch 2): ISO from CTD PMID:32715474
- Otub1 (OTU domain, ubiquitin aldehyde binding 1): ISO PMID:22279542
- Pde5a (phosphodiesterase 5A, cGMP-specific): ISO PMID:20563733
- Pla2g7 (phospholipase A2, group VII (platelet-activating factor acetylhydrolase, plasma)): disease progression, ISO PMID:12220450
- Plau (plasminogen activator, urokinase): ISO from CTD PMID:9002298
- Prc1 (protein regulator of cytokinesis 1): ISO from CTD PMID:25133636
- Ptgs1 (prostaglandin-endoperoxide synthase 1): ISO PMID:10959556
- Scgb1a1 (secretoglobin, family 1A, member 1): IAGP from MouseDO | disease progression, ISO PMID:11967037
- Sele (selectin, endothelial cell): ISO PMID:11828340
- Sell (selectin, lymphocyte): ISO PMID:11828340; ISO PMID:17452405
- Serpinb7 (serine (or cysteine) peptidase inhibitor, clade B, member 7): ISO PMID:16796905 | disease progression, ISO PMID:18793525
- Shh (sonic hedgehog signaling molecule): ISO PMID:24744439
- Slc43a3 (solute carrier family 43, member 3): ISO from CTD PMID:25133636
- Spry2 (sprouty RTK signaling antagonist 2): ISO from CTD; ISO from ClinVar PMID:25741868 | susceptibility, ISO from OMIM
- St6galnac2 (ST6 (alpha-N-acetyl-neuraminyl-2,3-beta-galactosyl-1,3)-N-acetylgalactosaminide alpha-2,6-sialyltransferase 2): ISO from CTD PMID:17480010
- Stat4 (signal transducer and activator of transcription 4): disease progression, ISO PMID:20045654
- Tgfb1 (transforming growth factor, beta 1): ISO from CTD PMID:11728950
- Timp1 (tissue inhibitor of metalloproteinase 1): ISO from CTD PMID:25133636
- Tlr1 (toll-like receptor 1): susceptibility, ISO PMID:21108742
- Tlr9 (toll-like receptor 9): IEP PMID:21621468 | severity, IAGP PMID:18776126; ISO PMID:18776126 | treatment, IDA PMID:21621468
- Tnf (tumor necrosis factor): treatment, ISO PMID:9844059
- Tnfrsf1a (tumor necrosis factor receptor superfamily, member 1a): ISO PMID:16209246 | treatment, ISO PMID:9844059
- Tnfrsf1b (tumor necrosis factor receptor superfamily, member 1b): ISO PMID:16209246 | treatment, ISO PMID:9844059
- Tnfsf13 (tumor necrosis factor (ligand) superfamily, member 13): ISO from CTD PMID:22197929
- Vav3 (vav guanine nucleotide exchange factor 3): ISO from CTD PMID:25305756
- Vsig4 (V-set and immunoglobulin domain containing 4): ISO from CTD PMID:25133636
- Zxdc (ZXD family zinc finger C): ISO from CTD PMID:38154557

Genes annotated directly: IAGP from MouseDO (4):
- B4galt1 (UDP-Gal:betaGlcNAc beta 1,4- galactosyltransferase, polypeptide 1)
- Tnfsf13b (tumor necrosis factor (ligand) superfamily, member 13b)
- Tnfsf14 (tumor necrosis factor (ligand) superfamily, member 14)
- Was (Wiskott-Aldrich syndrome)

Shown not to apply (3):
- Il1a (interleukin 1 alpha): no association, ISO PMID:21049406
- Il1b : no association, ISO PMID:21049406
- Stat4 : no association, ISO PMID:20479942

Disease: IgA glomerulonephritis
A glomerulonephritis characterized by build up of IgA antibody in the glomerulus.
Identifier: DOID:2986
Synonyms: Berger's disease; Berger's IgA or IgG nephropathy; Berger disease; Bergers Disease; focal glomerulonephritis; Glomerulonephritides, IGA
Parent terms: is a glomerulonephritis; is a autoimmune disease
